SABCOMELINE
Homo sapiens, DGIdb

Targets (4):
- CHRM5 (cholinergic receptor muscarinic 5): agonist; GuideToPharmacology
- CHRM4 (cholinergic receptor muscarinic 4): agonist; GuideToPharmacology
- CHRM1 (cholinergic receptor muscarinic 1): agonist; GuideToPharmacology
- CHRM3 (cholinergic receptor muscarinic 3): agonist; GuideToPharmacology
